Organism: Rattus norvegicus
Source: Gene Ontology annotations
Aspect: biological process
Evidence codes: EXP inferred from experiment; IBA biological aspect of ancestor; IEA electronic annotation; ISO sequence orthology; ISS sequence or structural similarity

Genes annotated directly (10):
- Selenos (selenoprotein S): involved in, IBA; ISO
- Bcap29 (B-cell receptor-associated protein 29): involved in, IBA
- Vcp (valosin-containing protein): involved in, EXP PMID:12847084; IBA; IEA; ISO
- Ufd1 (ubiquitin recognition factor in ER associated degradation 1): involved in, EXP PMID:12847084; IEA; ISO
- Nploc4 (NPL4 homolog, ubiquitin recognition factor): involved in, EXP PMID:12847084; ISS; IEA; ISO
- Herpud1 (homocysteine inducible ER protein with ubiquitin like domain 1): involved in, IEA; ISO
- Derl1 (derlin 1): acts upstream of or within, ISO | involved in, ISO
- Afg2b (AAA ATPase AFG2B): involved in, IBA
- Syvn1 (synoviolin 1): involved in, IEA; ISO
- Derl2 (derlin 2): acts upstream of or within, ISO | involved in, ISO

Genes annotated directly: involved in, ISO (8):
Sec61b Sel1l Rhbdd1 Hm13 Hsp90b1 Aup1 Tmem129 Faf2

Complexes and other annotated entities (1):
- Vcp-Npl4-Ufd1 AAA ATPase complex: involved in, EXP PMID:12847084

GO term: retrograde protein transport, ER to cytosol
The directed movement of unfolded or misfolded proteins from the endoplasmic reticulum to the cytosol through the translocon.
Identifier: GO:0030970
Synonyms: protein dislocation from ER; protein retrotranslocation, ER to cytosol; retrograde protein transport, endoplasmic reticulum to cytosol
Parent terms: is a protein transport; part of ERAD pathway
